# PEAK1

Organism: Homo sapiens
Source: miEAA, NPInter mature

microRNAs (19):
- hsa-miR-128-3p
- hsa-miR-181a-3p
- hsa-miR-181b-5p
- hsa-miR-181c-3p
- hsa-miR-181d-5p
- hsa-miR-216a-3p
- hsa-miR-27a-3p
- hsa-miR-27b-3p
- hsa-miR-30a-3p
- hsa-miR-30b-3p
- hsa-miR-30c-1-3p
- hsa-miR-30d-3p
- hsa-miR-30e-3p
- hsa-miR-3167
- hsa-miR-3681-3p
- hsa-miR-4262
- hsa-miR-543
- hsa-miR-876-3p
- hsa-miR-877-3p
